Organism: Drosophila melanogaster
Source: Gene Ontology annotations
Aspect: molecular function
Evidence codes: IMP mutant phenotype

Genes annotated directly (1):
- ninaA (neither inactivation nor afterpotential A): enables, IMP PMID:2493138

GO term: cyclosporin A binding
Binding to cyclosporin A, a cyclic undecapeptide that contains several N-methylated and unusual amino acids.
Identifier: GO:0016018
Parent terms: is a binding
